# ubiquitin-like modifier activating enzyme activity

Organism: Danio rerio
Source: Gene Ontology annotations
Aspect: molecular function
Evidence codes: IEA electronic annotation

Catalysis of the activation of small proteins, such as ubiquitin or ubiquitin-like proteins, through the formation of an ATP-dependent high-energy thiolester bond.

Genes annotated directly: enables, IEA (10):
- mocs3 (molybdenum cofactor synthesis 3)
- uba6 (ubiquitin like modifier activating enzyme 6)
- uba5 (ubiquitin-like modifier activating enzyme 5)
- uba3 (ubiquitin-like modifier activating enzyme 3)
- uba1 (ubiquitin-like modifier activating enzyme 1)
- atg7 (ATG7 autophagy related 7 homolog (S. cerevisiae))
- nae1 (nedd8 activating enzyme E1 subunit 1)
- uba2 (ubiquitin-like modifier activating enzyme 2)
- uba7 (ubiquitin-like modifier activating enzyme 7)
- sae1 (SUMO1 activating enzyme subunit 1)

Identifier: GO:0008641
Parent terms: is a ligase activity, forming carbon-sulfur bonds; is a catalytic activity, acting on a protein; is a ATP-dependent activity
Child terms with annotated genes: ubiquitin activating enzyme activity (3); FAT10 activating enzyme activity (1); NEDD8 activating enzyme activity (2); SUMO activating enzyme activity (2); URM1 activating enzyme activity (1)
